# Branched-chain Amino Acid Catabolism R-HSA-70895

Organism: Homo sapiens
Source: Enrichr library Reactome 2022
Set type: genes taking part in a curated pathway
Resource: https://reactome.org/download-data

Genes (21):
- BCKDHA (branched chain keto acid dehydrogenase E1 subunit alpha)
- IVD (isovaleryl-CoA dehydrogenase)
- HIBCH (3-hydroxyisobutyryl-CoA hydrolase)
- SLC25A44 (solute carrier family 25 member 44)
- MCCC2 (methylcrotonyl-CoA carboxylase subunit 2)
- LDHD (lactate dehydrogenase D)
- ECHS1 (enoyl-CoA hydratase, short chain 1)
- MCCC1 (methylcrotonyl-CoA carboxylase subunit 1)
- HIBADH (3-hydroxyisobutyrate dehydrogenase)
- ACADSB (acyl-CoA dehydrogenase short/branched chain)
- ACAD8 (acyl-CoA dehydrogenase family member 8)
- SOAT1 (sterol O-acyltransferase 1)
- HSD17B10 (hydroxysteroid 17-beta dehydrogenase 10)
- BCKDHB (branched chain keto acid dehydrogenase E1 subunit beta)
- PPM1K (protein phosphatase, Mg2+/Mn2+ dependent 1K)
- DBT (dihydrolipoamide branched chain transacylase E2)
- BCAT2 (branched chain amino acid transaminase 2)
- BCAT1 (branched chain amino acid transaminase 1)
- BCKDK (branched chain keto acid dehydrogenase kinase)
- AUH (AU RNA binding methylglutaconyl-CoA hydratase)
- ALDH6A1 (aldehyde dehydrogenase 6 family member A1)
